Gene set: araf
Species: Homo sapiens
Database: Harmonizome dataset GeneRIF Biological Term Annotations
Description: A-Raf proto-oncogene, serine/threonine kinase. This proto-oncogene belongs to the RAF subfamily of the Ser/Thr protein kinase family, and maybe involved in cell growth and development. Alternatively spliced transcript variants encoding different isoforms have been found for this gene.[provided by RefSeq, Jan 2012] (NCBI Entrez Gene Database, 369)
Set type: biological term
Association: gene-biological term associations from literature-supported statements describing functions of genes
Measurement: association by literature curation

Genes (10):
RAF1, BRAF, NODAL, KSR2, SMAD2, NELFCD, ARAF, HNRNPH1, STK3, MAP2K1
